Homocystinuria
Homo sapiens, Enrichr library DisGeNET

Set type: genes associated with a disease
Resource: https://www.disgenet.org

Genes (26):
- AAVS1 (adeno-associated virus integration site 1)
- ABCD4 (ATP binding cassette subfamily D member 4)
- AGXT (alanine--glyoxylate aminotransferase)
- ATF6 (activating transcription factor 6)
- CBS (cystathionine beta-synthase)
- CCL2 (C-C motif chemokine ligand 2)
- F3 (coagulation factor III, tissue factor)
- F5 (coagulation factor V)
- FBN1 (fibrillin 1)
- GOT1 (glutamic-oxaloacetic transaminase 1)
- GOT2 (glutamic-oxaloacetic transaminase 2)
- LMBRD1 (LMBR1 domain containing 1)
- LOC102724560 (cystathionine beta-synthase like)
- LOX (lysyl oxidase)
- MMACHC (metabolism of cobalamin associated C)
- MMADHC (metabolism of cobalamin associated D)
- MMUT (methylmalonyl-CoA mutase)
- MTHFR (methylenetetrahydrofolate reductase)
- MTR (5-methyltetrahydrofolate-homocysteine methyltransferase)
- MTRR (5-methyltetrahydrofolate-homocysteine methyltransferase reductase)
- PAEP (progestagen associated endometrial protein)
- PEMT (phosphatidylethanolamine N-methyltransferase)
- PRH1 (proline rich protein HaeIII subfamily 1)
- PRH2 (proline rich protein HaeIII subfamily 2)
- SERPINC1 (serpin family C member 1)
- TYR (tyrosinase)
